Organism: Homo sapiens
Source: miEAA, GO Annotations indirect mature

microRNAs (600):
hsa-miR-545-5p, hsa-miR-3192-5p, hsa-miR-4652-5p, hsa-miR-4728-5p, hsa-miR-6849-3p, hsa-miR-5089-5p, hsa-miR-4509, hsa-miR-4801, hsa-miR-4685-5p, hsa-miR-656-3p, hsa-miR-409-3p, hsa-miR-1285-3p, hsa-miR-4428, hsa-let-7b-5p, hsa-miR-1272, hsa-miR-561-3p, hsa-miR-3166, hsa-miR-3153, hsa-miR-6768-3p, hsa-miR-8485, hsa-miR-629-3p, hsa-miR-182-5p, hsa-miR-221-3p, hsa-miR-890, hsa-miR-301a-3p,
hsa-miR-4658, hsa-miR-4467, hsa-miR-149-3p, hsa-miR-124-3p, hsa-miR-4749-5p, hsa-miR-218-5p, hsa-miR-4649-3p, hsa-miR-3675-3p, hsa-miR-335-3p, hsa-miR-223-5p, hsa-miR-4537, hsa-miR-7106-5p, hsa-miR-10a-5p, hsa-miR-130b-3p, hsa-miR-3926, hsa-miR-1-3p, hsa-miR-6846-3p, hsa-miR-6780b-5p, hsa-miR-330-3p, hsa-miR-6511b-5p, hsa-miR-649, hsa-miR-4468, hsa-miR-3918, hsa-miR-142-3p, hsa-miR-5582-3p,
hsa-miR-6859-5p, hsa-miR-6883-5p, hsa-miR-943, hsa-miR-4663, hsa-miR-4692, hsa-let-7a-5p, hsa-miR-1304-3p, hsa-miR-2355-5p, hsa-miR-5584-5p, hsa-miR-140-3p, hsa-miR-185-5p, hsa-miR-6852-3p, hsa-miR-628-5p, hsa-miR-1910-5p, hsa-miR-6867-5p, hsa-miR-3138, hsa-miR-520c-3p, hsa-miR-1284, hsa-miR-6810-5p, hsa-miR-181b-2-3p, hsa-miR-374b-5p, hsa-miR-3150b-3p, hsa-miR-6785-5p, hsa-miR-2114-3p, hsa-miR-374a-5p,
hsa-miR-1295a, hsa-miR-7974, hsa-miR-1296-3p, hsa-miR-1910-3p, hsa-miR-1266-3p, hsa-miR-5189-5p, hsa-miR-6820-3p, hsa-miR-3178, hsa-miR-302e, hsa-miR-765, hsa-miR-6858-5p, hsa-miR-1238-5p, hsa-miR-876-5p, hsa-miR-3928-3p, hsa-miR-629-5p, hsa-miR-548s, hsa-miR-4797-5p, hsa-miR-3184-5p, hsa-miR-4747-5p, hsa-miR-30c-1-3p, hsa-miR-4646-3p, hsa-miR-6873-5p, hsa-miR-3202, hsa-miR-1290, hsa-miR-4789-5p,
hsa-miR-3916, hsa-miR-30c-2-3p, hsa-miR-4786-5p, hsa-miR-548ba, hsa-miR-6727-3p, hsa-miR-6758-5p, hsa-miR-6731-5p, hsa-miR-4796-3p, hsa-miR-181b-3p, hsa-miR-3915, hsa-miR-17-5p, hsa-miR-6888-5p, hsa-miR-3182, hsa-miR-7515, hsa-miR-6738-5p, hsa-miR-4694-3p, hsa-miR-5707, hsa-miR-455-3p, hsa-miR-6511a-5p, hsa-miR-26a-1-3p, hsa-miR-3175, hsa-miR-130a-3p, hsa-miR-573, hsa-miR-3666, hsa-miR-101-3p,
hsa-miR-4742-5p, hsa-miR-520a-3p, hsa-miR-5194, hsa-miR-20b-5p, hsa-miR-377-5p, hsa-miR-4316, hsa-miR-519b-3p, hsa-miR-3658, hsa-miR-4756-5p, hsa-miR-6823-3p, hsa-miR-6741-3p, hsa-miR-8072, hsa-miR-302c-3p, hsa-miR-4717-5p, hsa-miR-302d-3p, hsa-miR-5698, hsa-miR-3180-3p, hsa-miR-6811-5p, hsa-miR-1236-5p, hsa-miR-484, hsa-miR-5011-5p, hsa-miR-4282, hsa-miR-500b-3p, hsa-miR-526b-5p, hsa-miR-3978,
hsa-miR-1237-5p, hsa-miR-1470, hsa-miR-302d-5p, hsa-miR-660-3p, hsa-miR-6742-3p, hsa-miR-122b-5p, hsa-miR-769-5p, hsa-miR-3665, hsa-miR-4675, hsa-miR-4697-5p, hsa-miR-147a, hsa-miR-7977, hsa-miR-148b-3p, hsa-miR-122-3p, hsa-miR-4770, hsa-miR-631, hsa-miR-6764-5p, hsa-miR-875-3p, hsa-miR-3614-5p, hsa-miR-25-5p, hsa-miR-4487, hsa-miR-588, hsa-miR-4478, hsa-miR-603, hsa-miR-6128,
hsa-miR-3659, hsa-miR-4271, hsa-miR-520f-5p, hsa-miR-3144-5p, hsa-miR-490-3p, hsa-miR-134-5p, hsa-miR-8071, hsa-miR-377-3p, hsa-miR-7856-5p, hsa-miR-192-5p, hsa-miR-6830-3p, hsa-miR-432-5p, hsa-miR-6790-5p, hsa-miR-3133, hsa-miR-3914, hsa-miR-4307, hsa-miR-1233-3p, hsa-miR-4292, hsa-miR-378g, hsa-miR-6890-3p, hsa-miR-373-3p, hsa-miR-1236-3p, hsa-miR-15a-5p, hsa-miR-613, hsa-miR-4420,
hsa-miR-34b-3p, hsa-miR-19b-3p, hsa-miR-4768-3p, hsa-miR-5695, hsa-miR-6771-3p, hsa-miR-4778-3p, hsa-miR-6783-3p, hsa-miR-4644, hsa-miR-4643, hsa-miR-3164, hsa-miR-663a, hsa-miR-3185, hsa-miR-3620-5p, hsa-miR-509-3p, hsa-miR-4776-5p, hsa-miR-1282, hsa-miR-4764-3p, hsa-miR-665, hsa-miR-3614-3p, hsa-miR-4443, hsa-miR-106b-3p, hsa-miR-4662a-5p, hsa-miR-5004-3p, hsa-miR-6799-5p, hsa-miR-3681-3p,
hsa-miR-6749-3p, hsa-miR-564, hsa-miR-2467-3p, hsa-miR-6792-3p, hsa-miR-766-5p, hsa-miR-6501-3p, hsa-miR-1908-5p, hsa-miR-145-5p, hsa-miR-6884-5p, hsa-miR-4269, hsa-miR-3187-5p, hsa-miR-3118, hsa-miR-6747-3p, hsa-miR-8085, hsa-miR-544b, hsa-miR-5197-5p, hsa-miR-7705, hsa-miR-1915-3p, hsa-miR-1976, hsa-miR-30c-5p, hsa-miR-6853-5p, hsa-miR-370-5p, hsa-miR-4435, hsa-miR-3196, hsa-miR-4753-3p,
hsa-miR-4311, hsa-miR-4520-2-3p, hsa-miR-4698, hsa-miR-508-3p, hsa-miR-6818-5p, hsa-miR-6748-5p, hsa-miR-6778-3p, hsa-miR-3942-3p, hsa-miR-1827, hsa-miR-329-3p, hsa-miR-410-3p, hsa-miR-3616-5p, hsa-miR-4495, hsa-miR-519d-3p, hsa-miR-9-5p, hsa-miR-504-3p, hsa-miR-6838-3p, hsa-miR-335-5p, hsa-miR-4667-3p, hsa-miR-6086, hsa-miR-7-2-3p, hsa-miR-6871-3p, hsa-miR-520d-3p, hsa-miR-654-5p, hsa-miR-4635,
hsa-miR-6507-3p, hsa-miR-19a-3p, hsa-miR-181d-5p, hsa-miR-129-1-3p, hsa-miR-3120-5p, hsa-miR-6875-3p, hsa-miR-3201, hsa-miR-3662, hsa-miR-6715b-5p, hsa-miR-4306, hsa-miR-6839-3p, hsa-miR-4758-5p, hsa-miR-5688, hsa-miR-7843-5p, hsa-miR-6786-5p, hsa-miR-4726-3p, hsa-miR-6787-5p, hsa-miR-3187-3p, hsa-miR-6891-3p, hsa-miR-612, hsa-miR-30d-5p, hsa-miR-302b-3p, hsa-miR-5001-5p, hsa-miR-570-5p, hsa-miR-3668,
hsa-miR-454-3p, hsa-miR-93-5p, hsa-miR-548b-3p, hsa-miR-5193, hsa-miR-155-5p, hsa-miR-3619-3p, hsa-miR-6516-5p, hsa-miR-574-5p, hsa-miR-6515-5p, hsa-miR-362-3p, hsa-miR-6805-5p, hsa-miR-3180, hsa-miR-372-3p, hsa-miR-4308, hsa-miR-619-5p, hsa-miR-940, hsa-miR-4296, hsa-miR-627-3p, hsa-miR-3677-5p, hsa-miR-183-3p, hsa-miR-136-5p, hsa-miR-3165, hsa-miR-6779-3p, hsa-miR-615-3p, hsa-miR-4290,
hsa-miR-6829-5p, hsa-miR-4632-5p, hsa-miR-1277-5p, hsa-miR-4670-3p, hsa-miR-32-5p, hsa-miR-6779-5p, hsa-miR-515-5p, hsa-miR-3909, hsa-miR-3065-3p, hsa-miR-4529-3p, hsa-miR-6894-5p, hsa-miR-3190-5p, hsa-miR-1200, hsa-miR-6088, hsa-miR-130b-5p, hsa-miR-30a-5p, hsa-miR-6808-5p, hsa-miR-6748-3p, hsa-miR-4488, hsa-miR-3127-5p, hsa-miR-6817-3p, hsa-miR-6856-5p, hsa-miR-4659b-3p, hsa-miR-4756-3p, hsa-miR-4739,
hsa-miR-3163, hsa-miR-7154-3p, hsa-miR-6818-3p, hsa-miR-186-5p, hsa-miR-6895-5p, hsa-miR-6837-5p, hsa-miR-423-5p, hsa-miR-4689, hsa-miR-4744, hsa-miR-7111-5p, hsa-miR-500a-5p, hsa-miR-7850-5p, hsa-miR-6796-5p, hsa-miR-6845-3p, hsa-miR-4691-5p, hsa-miR-6794-5p, hsa-miR-619-3p, hsa-miR-153-5p, hsa-miR-4455, hsa-miR-508-5p, hsa-miR-4731-3p, hsa-miR-5008-5p, hsa-miR-495-3p, hsa-miR-5690, hsa-miR-4710,
hsa-miR-4436b-3p, hsa-miR-4745-5p, hsa-miR-6793-5p, hsa-miR-6888-3p, hsa-miR-3661, hsa-miR-2276-3p, hsa-miR-6879-5p, hsa-miR-128-3p, hsa-miR-381-3p, hsa-miR-3672, hsa-miR-206, hsa-miR-887-5p, hsa-miR-367-5p, hsa-miR-6867-3p, hsa-miR-6876-5p, hsa-miR-150-5p, hsa-miR-223-3p, hsa-miR-520e-3p, hsa-miR-3179, hsa-miR-339-5p, hsa-miR-4656, hsa-miR-8077, hsa-miR-3191-3p, hsa-miR-181c-5p, hsa-miR-6873-3p,
hsa-miR-548o-3p, hsa-miR-4741, hsa-miR-6860, hsa-miR-4535, hsa-miR-1296-5p, hsa-miR-132-3p, hsa-miR-520b-3p, hsa-miR-762, hsa-miR-6815-5p, hsa-miR-519e-5p, hsa-miR-448, hsa-miR-216a-3p, hsa-miR-4784, hsa-miR-374a-3p, hsa-miR-548m, hsa-miR-519a-3p, hsa-miR-577, hsa-miR-6499-3p, hsa-miR-5681a, hsa-miR-92a-3p, hsa-miR-4433b-5p, hsa-miR-224-3p, hsa-miR-511-3p, hsa-miR-5186, hsa-miR-30e-5p,
hsa-miR-323a-3p, hsa-miR-4264, hsa-miR-6788-5p, hsa-miR-1224-5p, hsa-miR-891a-3p, hsa-miR-4652-3p, hsa-miR-8081, hsa-miR-4684-5p, hsa-miR-122-5p, hsa-miR-4713-5p, hsa-miR-491-5p, hsa-miR-4514, hsa-miR-1324, hsa-miR-6893-5p, hsa-miR-6734-5p, hsa-miR-4772-5p, hsa-miR-30b-3p, hsa-miR-1267, hsa-miR-548ah-5p, hsa-miR-1914-3p, hsa-miR-2110, hsa-miR-3908, hsa-miR-26a-2-3p, hsa-miR-215-5p, hsa-miR-1343-3p,
hsa-miR-6072, hsa-miR-382-3p, hsa-miR-548ai, hsa-miR-4799-5p, hsa-miR-4324, hsa-miR-106a-3p, hsa-miR-4469, hsa-miR-1273h-5p, hsa-miR-6895-3p, hsa-miR-4492, hsa-miR-4723-5p, hsa-miR-519d-5p, hsa-miR-6078, hsa-miR-519c-3p, hsa-miR-1321, hsa-miR-10a-3p, hsa-miR-6089, hsa-miR-541-3p, hsa-miR-4284, hsa-miR-1250-3p, hsa-miR-4668-5p, hsa-miR-383-5p, hsa-miR-580-3p, hsa-miR-143-3p, hsa-miR-3689c,
hsa-miR-16-2-3p, hsa-miR-6800-3p, hsa-miR-4722-3p, hsa-miR-25-3p, hsa-miR-4765, hsa-miR-4725-3p, hsa-miR-125a-5p, hsa-miR-593-3p, hsa-miR-494-3p, hsa-miR-7159-3p, hsa-miR-7-1-3p, hsa-miR-302b-5p, hsa-miR-6500-3p, hsa-miR-26a-5p, hsa-miR-3609, hsa-miR-539-5p, hsa-miR-3689a-3p, hsa-miR-5010-3p, hsa-miR-4498, hsa-miR-6515-3p, hsa-miR-5196-5p, hsa-miR-9500, hsa-miR-526b-3p, hsa-miR-6840-3p, hsa-miR-548an,
hsa-miR-6781-5p, hsa-miR-4659a-3p, hsa-miR-1323, hsa-miR-4265, hsa-miR-4743-3p, hsa-miR-186-3p, hsa-miR-522-3p, hsa-miR-4671-3p, hsa-miR-6880-5p, hsa-miR-548ag, hsa-miR-4800-5p, hsa-miR-4640-3p, hsa-miR-433-3p, hsa-miR-3941, hsa-miR-4706, hsa-miR-3167, hsa-miR-6759-5p, hsa-miR-4476, hsa-miR-939-3p, hsa-miR-1587, hsa-miR-6791-5p, hsa-miR-6767-3p, hsa-miR-6739-5p, hsa-let-7e-5p, hsa-miR-3151-3p,
hsa-miR-6864-3p, hsa-miR-18a-3p, hsa-miR-193b-3p, hsa-miR-4322, hsa-miR-33a-3p, hsa-miR-7110-3p, hsa-miR-759, hsa-miR-302a-3p, hsa-miR-4701-5p, hsa-miR-6733-5p, hsa-miR-181a-5p, hsa-miR-511-5p, hsa-miR-190a-3p, hsa-miR-139-5p, hsa-miR-6506-5p, hsa-miR-106a-5p, hsa-miR-4716-3p, hsa-miR-3620-3p, hsa-miR-4481, hsa-miR-7160-5p, hsa-miR-7114-5p, hsa-miR-8063, hsa-miR-30b-5p, hsa-miR-892a, hsa-miR-4473,
hsa-miR-4639-3p, hsa-miR-3960, hsa-miR-6735-5p, hsa-miR-1299, hsa-miR-26b-5p, hsa-miR-4782-5p, hsa-miR-6852-5p, hsa-miR-516b-5p, hsa-miR-711, hsa-miR-106b-5p, hsa-miR-5693, hsa-miR-100-5p, hsa-miR-4295, hsa-miR-618, hsa-miR-4279, hsa-miR-4484, hsa-miR-7706, hsa-miR-769-3p, hsa-miR-301b-3p, hsa-miR-144-3p, hsa-miR-195-3p, hsa-miR-6777-3p, hsa-miR-20a-5p, hsa-miR-493-3p, hsa-miR-4687-5p,
hsa-miR-6780a-5p, hsa-miR-3929, hsa-miR-3156-5p, hsa-miR-6816-5p, hsa-miR-6865-5p, hsa-miR-3158-5p, hsa-miR-6077, hsa-miR-5706, hsa-miR-485-5p, hsa-miR-6887-3p, hsa-miR-10b-5p, hsa-miR-26b-3p, hsa-miR-6870-5p, hsa-miR-4293, hsa-miR-5692a, hsa-miR-3651, hsa-miR-3689b-3p, hsa-miR-7851-3p, hsa-miR-129-2-3p, hsa-miR-3125, hsa-miR-181b-5p, hsa-miR-1306-5p, hsa-miR-658, hsa-miR-6731-3p, hsa-miR-197-3p

microRNA set: chloride channel activity (GO:0005254)
